NPHP3 (Homo sapiens): relations recorded in curated interaction databases

NPHP3 interacts with AARSD1 (IntAct/BioGRID) [PMID 28514442, 33961781]; ARHGEF35 (IntAct/BioGRID) [PMID 28514442, 33961781]; ARL3 (IntAct/BioGRID) [PMID 27173435]; ATXN1 (IntAct/BioGRID) [PMID 23275563]; BAP1 (BioGRID) [PMID 33961781]; C12orf75 (IntAct/BioGRID) [PMID 27173435]; CASTOR3P (IntAct/BioGRID) [PMID 26186194, 28514442, 33961781]; CEP164 (IntAct/BioGRID) [PMID 22863007]; CREB3 (IntAct/BioGRID) [PMID 26186194, 28514442, 33961781]; DYSF (IntAct/BioGRID) [PMID 23414517]; FAM167A (IntAct/BioGRID) [PMID 28514442, 33961781]; FMNL2 (IntAct/BioGRID) [PMID 27173435]; GMDS (IntAct/BioGRID) [PMID 28514442, 33961781]; GMNN (IntAct/BioGRID) [PMID 28514442, 33961781]; KLHL29 (IntAct/BioGRID) [PMID 28514442, 33961781]; NPHP1 (BioGRID/HPRD) [PMID 12872122]; NUP62CL (BioGRID) [PMID 33961781]; ODAPH (IntAct/BioGRID) [PMID 28514442, 33961781]; OGT (IntAct/BioGRID) [PMID 27173435]; PALD1 (IntAct/BioGRID) [PMID 27173435]; PDE8A (IntAct/BioGRID) [PMID 27173435]; PDE9A (IntAct/BioGRID) [PMID 27173435]; PIP (BioGRID) [PMID 33961781]; PLEKHA4 (BioGRID) [PMID 31091453]; PRKG2 (IntAct/BioGRID) [PMID 27173435].
NPHP3 interacts with PTGES3L-AARSD1 (IntAct/BioGRID) [PMID 28514442, 33961781]; RIGI (BioGRID) [PMID 32513696]; RSPRY1 (IntAct/BioGRID) [PMID 27173435]; RUVBL1 (IntAct) [PMID 29959317]; SNX11 (IntAct/BioGRID) [PMID 26186194, 28514442, 33961781]; UNC119 (IntAct/BioGRID) [PMID 22960633, 26186194, 27173435, 28514442, 33961781]; UNC119B (IntAct/BioGRID) [PMID 22960633, 28514442, 33961781]; ZNF517 (IntAct/BioGRID) [PMID 28514442, 33961781].
NPHP3 is in a complex with ANKS6 (CORUM) [PMID 23793029]; INVS (CORUM) [PMID 23793029]; NEK8 (CORUM) [PMID 23793029].